SRP-dependent cotranslational protein targeting to membrane, translocation
Drosophila melanogaster, Gene Ontology annotations

The process during cotranslational membrane targeting wherein proteins move across a membrane. SRP and its receptor initiate the transfer of the nascent chain across the endoplasmic reticulum (ER) membrane; they then dissociate from the chain, which is transferred to a set of transmembrane proteins, collectively called the translocon. Once the nascent chain translocon complex is assembled, the elongating chain passes directly from the large ribosomal subunit into the centers of the translocon, a protein-lined channel within the membrane. The growing chain is never exposed to the cytosol and does not fold until it reaches the ER lumen.

Identifier: GO:0006616
Synonyms: SRP-dependent cotranslational membrane targeting, translocation; SRP-dependent cotranslational protein-membrane targeting, translocation; translocation during SRP-dependent cotranslational protein targeting to membrane
Parent terms: is a intracellular protein transmembrane transport; part of SRP-dependent cotranslational protein targeting to membrane
Aspect: biological process
Evidence codes: IBA biological aspect of ancestor; IEA electronic annotation; ISS sequence or structural similarity; NAS non-traceable author statement

Genes annotated directly (8):
- Srp54k (Signal recognition particle 54k): involved in, IBA
- Sec61beta (Sec61 beta subunit): involved in, NAS PMID:15901661; IBA
- TRAM (TRAM): involved in, IEA
- CG8860 (uncharacterized protein): involved in, NAS PMID:15901661; ISS
- Sec61alpha (Sec61 alpha subunit): involved in, NAS PMID:15901661; IBA
- Srp14 (Signal recognition particle 14): involved in, IBA
- Sec61gamma (Sec61 gamma subunit): involved in, NAS PMID:15901661; ISS
- Sil1 (Sil1 nucleotide exchange factor): involved in, ISS

Complexes and other annotated entities (2):
- SEC61 translocon complex, SEC61G1 variant: involved in, NAS PMID:15901661
- SEC61 translocon complex, SEC61G2 variant: involved in, NAS PMID:15901661
